microRNA set: protein export from nucleus (GO:0006611)
Species: Mus musculus
Database: miEAA, GO Annotations indirect mature

microRNAs (126):
mmu-miR-27b-3p, mmu-miR-344-3p, mmu-miR-3473b, mmu-miR-122-5p, mmu-let-7i-5p, mmu-miR-149-5p, mmu-miR-129-1-3p, mmu-miR-128-3p, mmu-miR-362-3p, mmu-miR-297a-5p, mmu-miR-669c-3p, mmu-miR-221-3p, mmu-miR-1195, mmu-miR-410-3p, mmu-miR-467f, mmu-miR-466f-3p, mmu-let-7a-5p, mmu-miR-34b-5p, mmu-miR-377-3p, mmu-miR-335-5p, mmu-miR-3470b, mmu-miR-181b-5p, mmu-miR-3961, mmu-miR-155-5p, mmu-miR-339-5p,
mmu-miR-200b-3p, mmu-miR-1a-3p, mmu-miR-455-3p, mmu-miR-369-3p, mmu-miR-671-5p, mmu-miR-876-3p, mmu-miR-466o-3p, mmu-miR-5135, mmu-miR-669f-3p, mmu-let-7b-5p, mmu-let-7e-5p, mmu-miR-665-3p, mmu-miR-3089-5p, mmu-miR-224-5p, mmu-miR-3106-5p, mmu-miR-504-5p, mmu-miR-677-5p, mmu-miR-3475-3p, mmu-let-7d-5p, mmu-miR-709, mmu-miR-138-5p, mmu-miR-1961, mmu-miR-125b-2-3p, mmu-miR-205-5p, mmu-miR-340-5p,
mmu-miR-29b-2-5p, mmu-miR-3082-5p, mmu-miR-466i-3p, mmu-miR-344f-5p, mmu-miR-713, mmu-miR-376c-3p, mmu-miR-546, mmu-miR-582-5p, mmu-miR-10a-5p, mmu-miR-3105-5p, mmu-miR-3971, mmu-miR-1946a, mmu-miR-1896, mmu-miR-24-3p, mmu-miR-425-5p, mmu-miR-541-5p, mmu-let-7f-5p, mmu-miR-3071-5p, mmu-miR-129-2-3p, mmu-miR-712-5p, mmu-miR-298-5p, mmu-miR-1928, mmu-miR-466q, mmu-miR-344e-3p, mmu-miR-690,
mmu-miR-27a-3p, mmu-miR-882, mmu-miR-1194, mmu-miR-10b-5p, mmu-miR-455-5p, mmu-miR-206-3p, mmu-miR-3471, mmu-miR-342-3p, mmu-miR-466m-3p, mmu-miR-200a-3p, mmu-miR-374b-5p, mmu-miR-98-5p, mmu-miR-743b-5p, mmu-miR-3060-3p, mmu-miR-344d-3p, mmu-miR-3065-5p, mmu-miR-362-5p, mmu-miR-804, mmu-miR-706, mmu-miR-130b-3p, mmu-miR-511-3p, mmu-let-7g-5p, mmu-miR-741-3p, mmu-miR-495-3p, mmu-miR-5114,
mmu-miR-129-5p, mmu-miR-450b-5p, mmu-miR-382-5p, mmu-miR-3473a, mmu-miR-15a-5p, mmu-miR-5133, mmu-miR-140-5p, mmu-miR-876-5p, mmu-miR-329-3p, mmu-miR-1964-5p, mmu-miR-139-5p, mmu-miR-762, mmu-miR-686, mmu-miR-1929-5p, mmu-miR-760-5p, mmu-let-7c-5p, mmu-miR-26a-5p, mmu-miR-222-3p, mmu-miR-106b-5p, mmu-miR-338-5p, mmu-miR-3064-3p, mmu-miR-1199-5p, mmu-miR-1192, mmu-miR-150-5p, mmu-miR-30e-5p,
mmu-miR-185-5p
